MFSD13A (Homo sapiens): relations recorded in curated interaction databases

MFSD13A interacts with APP (BioGRID) [PMID 21832049]; BRCA2 (BioGRID) [PMID 27433848]; COL1A1 (BioGRID) [PMID 26186194]; CYSRT1 (IntAct/BioGRID) [PMID 32296183]; ELAVL1 (BioGRID) [PMID 19322201]; GNA11 (BioGRID) [PMID 26186194]; KRTAP8-1 (IntAct/BioGRID) [PMID 32296183]; NBPF19 (BioGRID) [PMID 32296183]; NOTCH2NLA (BioGRID) [PMID 32296183]; NOTCH2NLC (IntAct) [PMID 32296183].